HIF1A (hypoxia inducible factor 1 subunit alpha) (part 6 of 6)
Homo sapiens, UniBind robust binding sites

Method: ChIP-seq peaks with a well-placed motif match, within 1000 bases of a transcription start site; from most of the collection's experiments

Genes with a site, most supported first, continued:
CCNH, ENSG00000285190, ENSG00000289462, TMEM161B, TMEM161B-DT, MEF2C-AS1, CETN3, CETN3-AS1, ADGRV1, LUCAT1, ARRDC3-AS1, ARRDC3, ARB2A, ARB2A-DT, SLF1, KIAA0825, AC025766.1, MCTP1, ARSK, SKIC3, ENSG00000250362, ELL2, AC104123.1, RNU6-524P, ERAP1,
AC009126.1, LNPEP, RGMB, RGMB-AS1, AC008522.1, CHD1, LOC100289230, ST8SIA4, ENSG00000289912, GIN1, PPIP5K2, MACIR, AC024587.2, FBXL17, ENSG00000286503, ENSG00000272523, ENSG00000289260, PJA2, SLC25A46, ENSG00000248966, CAMK4, ENSG00000224032, SNORA13, EPB41L4A, EPB41L4A-DT,
SRP19, REEP5, DCP2, MCC, KCNN2, TRIM36, CCDC112, ATG12, AP3S1, COMMD10, ENSG00000271918, SEMA6A, SEMA6A-AS2, LOC124900192, DMXL1, ENSG00000249494, HSD17B4, PRR16, SNX2, SNX24, CEP120, GRAMD2B, ALDH7A1, PHAX, LMNB1,
LMNB1-DT, MARCHF3, C5orf63, ENSG00000279446, PRRC1, SLC12A2, SLC12A2-DT, ISOC1, ADAMTS19, ENSG00000249421, CHSY3, ENSG00000251680, HINT1, CDC42SE2, RAPGEF6, FNIP1, ENSG00000273217, ENSG00000279584, AC063976.1, P4HA2-AS1, SLC22A4, ENSG00000197536, ENSG00000283782, LINC02863, IRF1,
IL4, SEPTIN8, SHROOM1, GDF9, UQCRQ, LEAP2, AFF4, AFF4-DT, HSPA4, ENSG00000279691, AC113410.4, ENSG00000288758, TCF7, PPP2CA, MIR3661, ENSG00000270177, ENSG00000272772, XTBD1, AC005355.1, JADE2, TXNDC15, PCBD2, ENSG00000279799, PITX1-AS1, PITX1,
AC008406.3, MACROH2A1, AC026691.1, SPOCK1, KLHL3, HNRNPA0, PKD2L2, ENSG00000250159, ENSG00000289267, CTNNA1, CTNNA1-AS1, SIL1, ENSG00000280987, MATR3, SPATA24, DNAJC18, CXXC5, PSD2-AS1, NRG2, LOC124900193, CYSTM1, HBEGF, ANKHD1-DT, ANKHD1, ANKHD1-EIF4EBP3,
IK, NDUFA2, MIR3655, WDR55, HARS2, HARS1, VTRNA1-1, ENSG00000292256, PCDHA13, ENSG00000278901, PCDHAC1, ENSG00000288892, PCDHGC5, DIAPH1, ENSG00000228737, ARAP3, ENSG00000289478, PCDH1, RNF14, GNPDA1, NDFIP1, SPRY4, LINC01844, RNU7-156P, SH3RF2,
GRXCR2, LARS1, RBM27, RBM27-POU4F3, TCERG1, DPYSL3, SPINK6, SPINK13, ADRB2, SH3TC2, MIR584, SH3TC2-DT, GRPEL2, ENSG00000285736, PCYOX1L, ENSG00000253618, CSNK1A1, RNU6-588P, PPARGC1B, MIR378A, ENSG00000251583, HMGXB3, TIGD6, ENSG00000241907, TCOF1,
SYNPO, DCTN4, SMIM3, ZNF300, ANXA6, AC008641.1, SLC36A1, AC011337.1, LINC01470, MFAP3, FAM114A2, GALNT10, GEMIN5, MRPL22, HAVCR2, MED7, AC008676.1, ADAM19, EBF1, LINC02202, RNF145, AC134043.2, PWWP2A, CCNJL, SLU7,
PTTG1, GABRG2, MAT2B, LOC102546299, RPS15P6, AC091820.2, WWC1, PANK3, SPDL1, INSYN2B, FGF18, FBXW11, ENSG00000288799, STK10, SH3PXD2B, LOC105377727, NEURL1B, ERGIC1, AC008429.3, RPL26L1, RPL26L1-AS1, ATP6V0E1, CREBRF, CPEB4, MSX2,
DRD1, HRH2, CPLX2, THOC3, OR1X1P, NOP16, HIGD2A, CLTB, FAF2, RNF44, CDHR2, GPRIN1, SNCB, EIF4E1B, MIR4281, TSPAN17, UNC5A, FGFR4, RAB24, PRELID1, MXD3, LMAN2, GRK6, PDLIM7, N4BP3,
RMND5B, NHP2, ENSG00000289726, PHYKPL, CLK4, ZNF354A, ZNF354B, RUFY1, MRNIP, MRNIP-DT, RASGEF1C, MAPK9, MAPK9-DT, CNOT6, FLT4, ENSG00000280161, LINC00847, HEIH, TRIM7, ENSG00000233937, DUSP22, ENSG00000287265, AL033381.2, ENSG00000289842, FOXQ1,
GMDS, GMDS-DT, LINC01600, LINC02521, MYLK4, SERPINB1, MIR4645, ENSG00000232999, NQO2, NQO2-AS1, ENSG00000271361, ENSG00000288612, ENSG00000274855, RIPK1, ENSG00000272277, BPHL, TUBB2B, SLC22A23, PXDC1, ENSG00000270504, TGILR, ENSG00000216657, PRP4K, AL138831.1, ECI2,
ECI2-DT, AL136309.4, CDYL, CDYL-AS1, RPP40, LYRM4-AS1, FARS2, LYRM4, FARS2-AS1, F13A1, AL031123.5, AL139095.5, RIOK1, CAGE1, DSP, SNRNP48, BMP6, TXNDC5, EEF1E1, LOC105374910, ENSG00000265818, SLC35B3, ENSG00000285219, TFAP2A, ENSG00000183674,
ENSG00000229401, PAK1IP1, C6orf52, MAK, ELOVL2, ELOVL2-AS1, SMIM13, TMEM170B, HIVEP1, ENSG00000145979, ENSG00000289257, SIRT5, RANBP9, CD83, LINC01108, DTNBP1, ENSG00000217078, GMPR, ATXN1, ENSG00000229931, CAP2, KIF13A, TPMT, KDM1B, DEK,
LNC-LBCS, AL022726.1, ENSG00000289981, CDKAL1, SOX4, AL512380.2, LOC105374971, ALDH5A1, KIAA0319, TDP2, ACOT13, ENSG00000288851, GMNN, RIPOR2, LOC105374981, AL160400.1, CMAHP, CARMIL1, LINC02980, H3C1, H3C2, H3C3, H4C3, H2AC6, H2BC4,
ENSG00000291336, H2BC5, ENSG00000216331, H2BC8, H2AC8, H3C6, H2AC9P, H1-3, LOC101928743, BTN3A2, BTN3A3, LOC105374988, ZNF322, LINC00240, GUSBP2, ENSG00000287966, H2BC11, H4C9, ENSG00000290032, H2BC12, MIR3143, H2AC12, POM121L2, ZNF204P, ZNF184,
AL021918.5, AL021918.3, H3C10, H2BC15, H2AC15, H2BC17, H2AC17, PGBD1, ZSCAN31, ENSG00000289467, ENSG00000290051, ZSCAN23, SCAND3, SCAND3-AS1, LINC00533, ENSG00000225173, TRIM27, ENSG00000204709, HCG15, GABBR1, HLA-F, ENSG00000225864, ENSG00000270896, HLA-G, HLA-A,
ENSG00000227766, DDX39BP2, POLR1H, POLR1HASP, ENSG00000278773, TRIM26, TRIM26BP, HLA-L, HLA-E, PRR3, GNL1, ATAT1, C6orf136, PPP1R18, NRM, FLOT1, ENSG00000272273, ENSG00000237923, DDR1, VARS2, MUC22, TCF19, CCHCR1, HCG27, AL662844.4,
HLA-C, ENSG00000288813, HLA-B, ENSG00000271581, ENSG00000228432, AL671883.3, MICB, MICB-DT, DDX39B, DDX39B-AS1, PRRC2A, ENSG00000289375, DDAH2, MSH5, CLIC1, MSH5-SAPCD1, VWA7, VARS1, LSM2, HSPA1A, HSPA1L, ENSG00000289637, HSPA1B, ENSG00000289829, SNORD48,
SNHG32, NEU1, EHMT2, ENSG00000244255, SKIC2, NELFE, TNXB, ENSG00000286974, FKBPL, TAP2, ENSG00000250264, PSMB8-AS1, PSMB8, PSMB9, TAP1, LINC03219, ENSG00000289559, AL645941.1, AL645941.3, SLC39A7, RNY4P10, RXRB, RING1, ENSG00000288751, VPS52,
RPS18, B3GALT4, PFDN6, WDR46, MIR6834, PHF1, SYNGAP1, BAK1, ITPR3, UQCC2, GRM4, ENSG00000288879, HMGA1, NUDT3, ILRUN, ILRUN-AS1, TAF11, ANKS1A, DEF6, PPARD, FANCE, RPL10A, TEAD3, FKBP5, CLPSL2,
SRPK1, MAPK14, BRPF3, ENSG00000246982, STK38, CDKN1A, DINOL, ENSG00000285888, MTCH1, PIM1, CMTR1, CCDC167, MIR4462, ZFAND3, ZFAND3-DT, BTBD9, GLO1, SAYSD1, KCNK5, KIF6, DAAM2, MOCS1, TUBBP9, OARD1, NFYA,
MDFI, USP49, BYSL, MED20, ENSG00000288721, CCND3, TAF8, MRPS10, TRERF1, UBR2, ATP6V0CP3, TBCC, BICRAL, RPL7L1, GNMT, PEX6, RRP36, MRPL2, KLC4, PTK7, SRF, TTBK1, DLK2, TJAP1, XPO5,
POLH, MRPS18A, TMEM63B, MRPL14, SLC29A1, SLC35B2, NFKBIE, DRC5, CDC5L, SUPT3H, RUNX2, ENSG00000271857, ENPP5, RCAN2, RCAN2-DT, CD2AP, ENSG00000270761, ENSG00000164393, CENPQ, MMUT, C6orf141, MCM3, PAQR8, TRAM2, TRAM2-AS1,
LOC730101, ENSG00000216775, GSTA3, GSTA4, RN7SK, CILK1, FBXO9, LOC128031835, LRRC1, LRRC1-DT, HMGCLL1, BEND6, KIAA1586, ZNF451, BAG2, ENSG00000226803, RAB23, PTP4A1, AL135905.1, LOC128125822, PHF3, SCAT8, LMBRD1, COL19A1, FAM135A-AS1,
B3GAT2, LINC00472, CGAS, MTO1, ENSG00000229862, COL12A1, COX7A2, CDC50A, TMEM30A-DT, SENP6, MYO6, AL356776.2, HMGN3, TTK, LINC02542, ENSG00000286875, DOP1A, PGM3, RWDD2A, ME1, NT5E, ENSG00000213204, CFAP206, SLC35A1, ORC3,
RARS2, AKIRIN2, RNGTT, ENSG00000280277, ENSG00000289931, PNRC1-DT, UBE2J1, ANKRD6, LYRM2, MDN1, CASP8AP2, MAP3K7, EPHA7, ENSG00000287683, ENSG00000289081, GPR63, MMS22L, MIR2113HG, ENSG00000289501, POU3F2, FBXL4, USP45, CCNC, ENSG00000216378, GRIK2,
LIN28B, LIN28B-AS1, ENSG00000290011, PRDM1, LINC02532, CD24, MTRES1, BEND3, PDSS2, SOBP, OSTM1, AFG1L, CEP57L1, CD164, AL359711.2, SMPD2, PPIL6, ZBTB24, ZBTB24-DT, FIG4, AK9, WASF1, CDC40, AMD1, SLC16A10,
ENSG00000229276, ENSG00000236347, MARCKS, ENSG00000289198, HS3ST5, NT5DC1, LOC124901385, DSE, GOPC, NUS1, ENSG00000289372, CEP85L, ASF1A, MCM9, AL137009.1, FAM184A, MAN1A1, AL078600.1, GJA1, ENSG00000218180, HSF2, SERINC1, PKIB, ENSG00000279114, HEY2,
HEY2-AS1, HINT3, TRMT11, CENPW, RNF146, PTPRK, ENSG00000289190, LAMA2, TMEM244, SAMD3, TMEM200A, AKAP7, ENPP1, CCN2, LINC01013, VNN3P, RBM11P1, SLC18B1, RPS12, SNORD101, EYA4, ENSG00000223586, SLC2A12, HBS1L, LOC124901405,
AHI1, AHI1-DT, BCLAF1, LOC124901408, MAP7, MAP7-AS1, MAP3K5, PEX7, LOC124900217, CCDC28A, CCDC28A-AS1, REPS1, HECA, VTA1, NMBR, ENSG00000232618, ENSG00000229017, SF3B5, UTRN, FBXO30, EPM2A-DT, RAB32, AL138916.1, ENSG00000289851, SAMD5,
AL513164.1, UST, ENSG00000236591, PPIL4, GINM1, KATNA1, NUP43, PCMT1, LRP11, RAET1E-AS1, RAET1E, ENSG00000285991, ENSG00000216621, ULBP2, RAET1K, ULBP3, PPP1R14C, PLEKHG1, AL450344.3, AKAP12, DCPH1, RMND1, CCDC170, ESR1, MTRF1L,
RGS17, CNKSR3, LOC101928868, ENSG00000288520, RPL31P29, SCAF8, ZDHHC14, AL117344.2, SNX9, TMEM181, DYNLT1, EZR, EZR-AS1, LINC02901, RNU6-293P, SOD2, WTAP, ACAT2, SOD2-OT1, MRPL18, TCP1, IGF2R, SLC22A3, LPAL2, LOC102724087,
MAP3K4, MAP3K4-AS1, PACRG, PRKN, AL445307.1, AL450345.1, AL133538.1, ENSG00000112541, LINC00602, SFT2D1, LOC100289495, MPC1, ENSG00000261420, RPS6KA2, CEP43, Z94721.1, ENSG00000272980, Z94721.3, UNC93A, AL356123.1, AL136129.1, ENSG00000223485, THBS2, WDR27, C6orf120,
ENSG00000285733, AL354892.1, LINC00574, AL596442.2, FAM120B, PSMB1, PDCD2, FAM20C, LOC105375118, PDGFA, PDGFA-DT, CHLSN, ZFAND2A, ZFAND2A-DT, MAFK, PSMG3, PSMG3-AS1, ELFN1-AS1, MAD1L1, NUDT1, MRM2, ENSG00000286192, SNX8, CHST12, LFNG,
BRAT1, IQCE, LOC107986760, GNA12, AC072054.1, FOXK1, AP5Z1, RADIL, WIPI2, TNRC18, ENSG00000290091, MIR589, FBXL18, FSCN1, RNF216, ENSG00000235944, ENSG00000291099, EIF2AK1, AC004895.1, CYTH3, FAM220A, SMIM10L3, RAC1, ZDHHC4, ZNF316,
ENSG00000244167, MIOS, ENSG00000272894, ICA1, ENSG00000229970, ENSG00000244239, COXFA4, AC007029.1, PHF14, TMEM106B, VWDE, ETV1, ANKMY2, BZW2, TSPAN13, AHR, LOC101927609, ENSG00000283321, SNORA63, HDAC9, TWIST1, AC003986.3, POLR1F, SP8, SP4,
ENSG00000290069, IL6, IL6-AS1, TOMM7, ENSG00000286703, KLHL7, ENSG00000230658, MALSU1, IGF2BP3, TRA2A, FAM221A, AC006026.3, AC003087.1, PALS2, OSBPL3, SPMIP4, ENSG00000288962, CBX3, HNRNPA2B1, SNX10, ENSG00000286507, SKAP2, ENSG00000213786, HOXA1, HOTAIRM1,
ENSG00000276528, HOXA3, ENSG00000272801, ENSG00000273433, HOXA10, HOXA10-HOXA9, HOXA13, ENSG00000243766, ENSG00000276609, ENSG00000277553, ENSG00000213783, TAX1BP1, TAX1BP1-AS1, JAZF1, ENSG00000234336, CREB5, CHN2, ENSG00000235669, PRR15, ENSG00000223813, SCRN1, FKBP14, MTURN, LOC105375216, ZNRF2,
NOD1, ENSG00000244480, AC005154.4, AC005154.3, ENSG00000281039, MINDY4, ENSG00000229358, KBTBD2, NT5C3A, BBS9, RP9, ENSG00000228015, AC008080.3, NCAPD2P1, HERPUD2, HERPUD2-AS1, EEPD1, MATCAP2, ANLN, GPR141, ENSG00000290149, EPDR1, STARD3NL, YAE1-DT, YAE1,
CDK13, ENSG00000259826, INHBA, GLI3, ENSG00000290065, C7orf25, PSMA2, MRPL32, ENSG00000256646, STK17A, COA1, BLVRA, MRPS24, URGCP, URGCP-MRPS24, UBE2D4, POLR2J4, ENSG00000273432, ENSG00000290872, MIR6838, DDX56, ZMIZ2, H2AZ2, H2AZ2-DT, PURB,
AC004854.2, SNHG15, CCM2, SEPTIN7P2, ENSG00000291208, IGFBP3, LINC02902, HUS1, ABCA13, ENSG00000286995, DDC-AS1, GRB10, COBL, LINC01446, VSTM2A, ENSG00000218586, EGFR, ENSG00000280890, LANCL2, VOPP1, ENSG00000223475, AC099681.2, ZNF713, ENSG00000249773, MRPS17,
NIPSNAP2, CCT6A, PSPH, CHCHD2, ENSG00000227397, ENSG00000239985, CCT6A3P, ENSG00000289108, CCT6P1, LINC03006, CCT6A2P, ENSG00000272693, VKORC1L1, CRCP, ENSG00000290090, TPST1, LINC00174, LINC03011, KCTD7, ENSG00000284461, LOC100996437, ENSG00000289177, GTF2IRD1P1, AUTS2, CT66,
SBDSP1, AC211476.2, PMS2P7, STAG3L3, GTF2IP4, SPDYE10, NSUN5, BCL7B, VPS37D, ENSG00000225969, ABHD11, LIMK1, CLIP2, ENSG00000287815, ENSG00000277072, ENSG00000289346, ENSG00000290833, CASTOR2, RCC1L, HIP1, RHBDD2, SNORA14A, STYXL1, MDH2, RNU6-863P,
ZP3, CCDC146, ENSG00000214439, ENSG00000291121, PTPN12, RSBN1L, APTR, PHTF2, TMEM60, ENSG00000281008, MAGI2-AS3, AC003988.1, SEMA3C, EIF4EP4, ENSG00000233491, CACNA2D1, PCLO, RPL7P30, ELAPOR2, CROT, TP53TG1, ENSG00000273623, ENSG00000276185, RUNDC3B, DBF4,
SLC25A40, ADAM22, DPY19L2P4, STEAP1, STEAP2, STEAP2-AS1, CFAP69, ENSG00000289836, ENSG00000105793, ENSG00000280440, CLDN12, ENSG00000273299, CDK14, AC002456.1, FZD1, LINC02932, MTERF1, LOC112267986, AKAP9, CYP51A1, CYP51A1-AS1, LRRD1, ANKIB1, KRIT1, ENSG00000285953,
ENSG00000289027, GATAD1, TMBIM7P, PEX1, RBM48, FAM133B, VPS50, TFPI2, ENSG00000234695, BET1, SGCE, PEG10, PON2, DYNC1I1, SEM1, ASNS, CCZ1P1, ENSG00000284707, LMTK2, TECPR1, BRI3, TMEM130, TRRAP, SMURF1, KPNA7,
ARPC1B, PDAP1, BUD31, PTCD1, CPSF4, ATP5MF, ATP5MF-PTCD1, ZNF789, ZKSCAN5, ZBED8L, LOC105375423, ZKSCAN1, ZSCAN21, ZNF3, COPS6, MCM7, AP4M1, TAF6, CNPY4, MBLAC1, AC073842.2, LAMTOR4, ENSG00000288976, PMS2P1, ENSG00000272752,
ENSG00000290682, PPP1R35, PPP1R35-AS1, AC092849.2, NYAP1, AC092849.3, AGFG2, MOSPD3, GNB2, GIGYF1, POP7, EPO, EPHB4, SLC12A9, SLC12A9-AS1, TRIP6, MIR6875, SRRT, ACHE, AP1S1, VGF, MOGAT3, FIS1, ENSG00000232445, IFT22,
SH2B2, ORAI2, ALKBH4, LRWD1, MIR5090, POLR2J, POLR2J3-UPK3BL2, POLR2J3, ENSG00000224415, NAPEPLD, PMPCB, ORC5, LHFPL3-AS1, ENSG00000239569, RINT1, ATXN7L1, SYPL1, AC005050.3, AC004917.1, CTB-30L5.1, LOC105375440, CCDC71L, LINC02577, PRKAR2B, HBP1,
BCAP29, AC004839.2, SLC26A4, CBLL1, CBLL1-AS1, DLD, DNAJB9, THAP5, DOCK4, ZNF277, MDFIC, ENSG00000279086, ENSG00000243243, CAV2, CAV2-DT, CAPZA2, ENSG00000004866, ST7-OT4, ST7-AS1, ENSG00000273596, ENSG00000277583, ENSG00000288635, LSM8, FAM3C, FEZF1,
FEZF1-AS1, CADPS2, WASL, WASL-DT, GPR37, POT1, ENSG00000224897, GRM8, ZNF800, GCC1, ARF5, SND1, ENSG00000240790, METTL2B, ENSG00000242588, ENSG00000273270, CALU, FLNC, TNPO3, TPI1P2, SMO, AHCYL2, STRIP2, SMKR1, TMEM209,
SSMEM1, MEST, COPG2, AC234644.2, LINC00513, MKLN1-AS, PODXL, CHCHD3, RNU6-92P, EXOC4, LRGUK, SLC35B4, ENSG00000273297, BPGM, AGBL3, WDR91, ENSG00000290805, CNOT4, STMP1, LOC105375523, CREB3L2-AS1, CREB3L2, TRIM24, RNU6-1272P, KIAA1549,
ZC3HAV1, SLC37A3, MKRN1, DENND2A, ENSG00000285904, ADCK2, NDUFB2, NDUFB2-AS1, BRAF, MRPS33, SSBP1, WEE2-AS1, TRBV7-3, EPHB6, CASP2, ENSG00000231840, FAM131B, FAM131B-AS2, ZYX, ENSG00000214035, CNTNAP2, EZH2, ENSG00000286171, AC073140.2, RNY3,
PDIA4, ZNF282, LOC155060, AC073314.1, ZNF746, ZNF767P, KRABD3, ZNF467, ZNF862, ATP6V0E2, ATP6V0E2-AS1, ACTR3C, LRRC61, ENSG00000188707, ENSG00000289052, ABCB8, LOC128092247, TMUB1, GBX1, ABCF2, ABCF2-H2BK1, CHPF2, SMARCD3, AC005486.1, NUB1,
RHEB, GALNT11, KMT2C, XRCC2, ACTR3B, ENSG00000289146, HTR5A, ENSG00000218672, EN2-DT, EN2, RBM33, RBM33-DT, AC009403.2, SHH, RNF32, RNF32-DT, LMBR1, MNX1, ENSG00000243479, AC004975.2, DYNC2I1, TDRP, CLN8, CLN8-AS1, KBTBD11-OT1,
ARHGEF10, FAM90A12, PRAG1, LOC105379224, ERI1, ENSG00000248538, MSRA, ENSG00000260093, AC034111.2, RP1L1, XKR6, MTMR9, AF131216.4, TDH-AS1, FAM167A, CTSB, ENSG00000255144, MIR3926-1, MIR3926-2, LONRF1, TRMT9B, RNU6-842P, TUSC3, MICU3, ENSG00000289225,
PDGFRL, AP006248.6, MTUS1, MTUS1-DT, PCM1, ASAH1, ENSG00000245281, NAT1, PSD3-AS1, LOC124900256, CSGALNACT1-AS1, CSGALNACT1, INTS10, ATP6V1B2, XPO7, FHIP2B, HR, HRURF, REEP4, BMP1, POLR3D, MIR320A, SLC39A14, PPP3CC, C8orf58,
BIN3, EGR3, RHOBTB2, TNFRSF10B, TNFRSF10B-AS1, CHILL1, TNFRSF10A, TNFRSF10A-DT, R3HCC1, ENTPD4, ENSG00000253390, NKX3-1, NEFL, AC107373.3, DOCK5, ENSG00000287185, KCTD9, CDCA2, PPP2R2A, AC011726.3, DPYSL2, PNMA2, TRIM35, PTK2B, EPHX2,
CLU, CCDC25, RNU6-1276P, ESCO2, PBK, LOC100130612, FZD3, EXTL3, EXTL3-AS1, KIF13B, DUSP4, ENSG00000285601, SARAF, AC044849.1, DCTN6, DCTN6-DT, RBPMS, RBPMS-AS1, GSR, WRN, PURG, POFUT3, UNC5D, LOC124902062, ENSG00000219491,
ZNF703, PLPBP, ADGRA2, RAB11FIP1, BAG4, LSM1, NSD3, AC087623.2, TACC1, ADAM9, TM2D2, GOLGA7, GPAT4, ENSG00000253133, KAT6A, POLB, VDAC3, SLC20A2, SMIM19, POMK, HGSNAT, CEBPD, MCM4, PRKDC, ENSG00000289275,
ENSG00000279881, PCMTD1, ENSG00000228801, AC064807.3, RB1CC1, ENSG00000288818, AC022034.4, TCEA1, LYPLA1, RP1, XKR4, RPS20, SNORD54, ENSG00000253603, CHCHD7, PLAG1, FAM110B, RAB2A, ENSG00000251396, YTHDF3, ENSG00000270673, CYP7B1, AC104232.3, MTFR1, PDE7A,
ENSG00000272192, CRH, RRS1, RRS1-DT, MYBL1, VCPIP1, C8orf44-SGK3, SGK3, ENSG00000245910, CSPP1, COPS5, CPA6, PREX2, C8orf34, C8orf34-AS1, SLCO5A1, SLCO5A1-AS1, MSC, MSC-AS1, RDH10, RPL7, UBE2W, ENSG00000258677, ENSG00000286113, TMEM70,
RNU6-1300P, AC103952.1, CRISPLD1, CASC9, HNF4G, PEX2, ENSG00000288756, ZC2HC1A, ENSG00000286675, IL7, ENSG00000285744, HEY1, LOC124902076, MRPS28, ENSG00000253237, ZBTB10, AC009812.1, ZNF704, AC012533.1, ENSG00000254027, ZFAND1, SNX16, LINC02235, LRRCC1, CA13,
ENSG00000258256, CA2, ENSG00000253549, ENSG00000254380, WWP1, WWP1-AS1, RMDN1, CPNE3, RPSAP74, RIPK2, PARAIL, DECR1, RNA5SP273, LOC124906712, ENSG00000254182, PIP4P2, OTUD6B, OTUD6B-AS1, RUNX1T1, TRIQK, AC010834.1, TMEM67, AC084346.1, GEM, RAD54B,
VIRMA, VIRMA-DT, INTS8, CCNE2, TP53INP1, PLEKHF2, CFAP418-AS1, GDF6, UQCRB, UQCRB-AS1, ENSG00000253105, SDC2, CPQ, LAPTM4B, MATN2, POP1, RIDA, VPS13B, VPS13B-DT, COX6C, AC105328.1, POLR2K, SPAG1, ANKRD46, YWHAZ,
ENSG00000253395, ENSG00000202360, ZNF706, AP001330.1, NACA4P, NCALD, RRM2B, ENSG00000246263, LOC101927245, AZIN1, ENSG00000253320, ENSG00000289653, ENSG00000253477, RIMS2, ZFPM2, ENSG00000253582, ANGPT1, RSPO2, TMEM74, EBAG9, EBAG9UORF, SYBU, ENSG00000248050, CSMD3, AC055788.1,
AC105177.1, RAD21, RAD21-AS1, MIR3610, AC084114.1, MED30, SAMD12, ENSG00000281641, TNFRSF11B, COLEC10, MAL2, CCN3, TAF2, AP005717.2, DSCC1, DEPTOR, ENSG00000245330, SNTB1, ENSG00000272502, HAS2, LINC02855, AC016405.2, ZHX2, ENSG00000272384, SACK1A,
ZHX1, ATAD2, NTAQ1, FAM91A1, ENSG00000253227, TYW2, RNF139, RNF139-DT, NDUFB9, TATDN1, SQLE, SQLE-DT, RN7SL329P, ENSG00000253111, LOC105375750, ENSG00000253438, ENSG00000253543, CASC11, MYC, PVT1, MIR1204, RNU4-25P, ENSG00000278275, MIR1206, AC103718.1,
CYRIB, ENSG00000253720, LOC124902026, EFR3A, DNAAF11, TMEM71, TG, KHDRBS3, AC040914.1, ENSG00000253288, COL22A1, AGO2, ENSG00000280303, PTK2, DENND3-AS1, DENND3, SLC45A4, PTP4A3, ASTILCS, ARC, LY6E, ENSG00000247317, ZFP41, ENSG00000264668, GLI4,
MINCR, ENSG00000272172, TOP1MT, RHPN1, RHPN1-AS1, GSDMD, LOC100310756, MROH6, EEF1D, TIGD5, PYCR3, ZNF623, ENSG00000181135, MAPK15, SACK1H, IQANK1, MIR4664, ENSG00000254973, NRBP2, EPPK1, GRINA, GPAA1, SHARPIN, HGH1, HSF1,
BOP1, SCRT1, CPSF1, AC233992.3, TONSL, ZFTRAF1, AC084125.1, RECQL4, LRRC14, LRRC24, C8orf82, ZNF251, RPL8, MIR6850, ZNF517, COMMD5, AF235103.3, ZNF250, ZNF252P-AS1, ZNF252P, ZNG1A, AL158832.2, LOC124902108, RFX3, ENSG00000232104,
ENSG00000288963, AL137071.1, CDC37L1, CDC37L1-DT, AK3, AL353151.2, RCL1, JAK2, PLGRKT, CD274, PDCD1LG2, RIC1, INCR1, BRD10, MIR4665, RANBP6, UHRF2, AL513412.1, LOC100130801, AL161449.2, MPDZ, AL162386.2, NFIB, ZDHHC21, TTC39B,
PSIP1, CCDC171, CNTLN, HAUS6, DENND4C, RPS6, ACER2, AL391834.3, ENSG00000231909, AL591222.1, FOCAD, FOCAD-AS1, KLHL9, AL353732.1, MIR31HG, MTAP, ENSG00000264545, CDKN2A, CDKN2B-AS1, AL449423.1, CDKN2B, DMRTA1, ELAVL2, AL161628.1, TUSC1,
CAAP1, IFT74, PLAA, IFT74-AS1, MOB3B, ENSG00000285103, LINGO2, AL162388.2, ACO1, RIGI, TOPORS, TZMP1, ENSG00000288684, NDUFB6, AL589642.2, DNAJA1, APTX, SMU1, B4GALT1, B4GALT1-AS1, NFX1, AQP3, NOL6, ENSG00000231991, DCAF12,
UBAP1, KIF24, MYORG, RPP25L, GALT, ENSG00000258728, IL11RA, LOC730098, AL162231.2, ENSG00000261215, DNAJB5, DNAJB5-DT, ENSG00000279489, LOC100420114, VCP, FANCG, ATOSB, RUSC2, LOC101926948, ARHGEF39, GBA2, RGP1, AL133410.2, SPAG8, TMEM8B,
HINT2, RECK, GLIPR2, CLTA, GNE, RNF38, MELK, GRHPR, ZBTB5, POLR1E, FBXO10, TOMM5, ENSG00000256966, TRMT10B, ENSG00000289295, SHB, ENSG00000255872, ALDH1B1, IGFBPL1, ENSG00000180071, ENSG00000204860, ENSG00000234680, BX255923.1, PGM5P2, LOC105376060,
ENSG00000236816, FAM27C, FAM88B, LERFS, ENSG00000172014, ZNG1E, ZNF658, ENSG00000279706, PABIR1, TJP2, ENTREP1, APBA1, AL162412.1, PTAR1, SMC5, ENSG00000268364, CEMIP2, ABHD17B, ZFAND5, ENSG00000288865, RORB, TRPM6, C9orf40, ENSG00000203321, NMRK1,
OSTF1, PCSK5, RFK, PRUNE2, VPS13A, VPS13A-AS1, CEP78, ENSG00000289440, PSAT1, TLE4, AL161782.1, UBQLN1, UBQLN1-AS1, GKAP1, LOC124900638, KIF27, NTRK2, AL353743.2, KIF27P2, GOLM1, AL161447.2, TUT7, CTSL, RNU6-86P, SPIN1,
LOC124902204, NXNL2, MIR4289, AL390791.1, CKS2, SECISBP2, ENSG00000285907, GADD45G, DIRAS2, ENSG00000229694, LOC105379829, AUH, SPTLC1, ENSG00000225511, ENSG00000290644, ECM2, BICD2, ANKRD19P, LOC101929748, ENSG00000288271, ZNF484, SUSD3, NINJ1, WNK2, ENSG00000289031,
BARX1, BARX1-DT, PTPDC1, MIRLET7A1HG, MIRLET7F1, MIRLET7A1, AOPEP, AL157936.1, RNU6-1160P, ZNF367, AL133477.2, AL133477.3, HABP4, ZNF510, CTSV, ENSG00000159712, ENSG00000235494, AL590705.1, ENSG00000254483, SUGT1P4-STRA6LP, TMOD1, XPA, NANS, TRIM14, CORO2A,
TBC1D2, ANKS6, GALNT12, LOC124902229, AL359710.1, STX17, ENSG00000255145, TEX10, ZNF189, MRPL50, AL359182.1, FSD1L, ENSG00000226825, ENSG00000289987, CTNNAL1, TMEM245, PALM2AKAP2, TXN, LPAR1, PTGR1, GNG10, UGCG, SUSD1, ENSG00000225513, PTBP3,
HSDL2, KIAA1958, ENSG00000230185, INIP, SNX30, SNX30-DT, SLC31A2, HDHD3, ENSG00000237073, RGS3, ENSG00000227482, AKNA, AL138895.1, WHRN, ATP6V1G1, TMEM268, ENSG00000230284, DELEC1, TNC, ENSG00000226604, TRIM32, ASTN2, MEGF9, FBXW2, B3GALT9,
PSMD5, PHF19, C5, CNTRL, RAB14, GSN, AL513122.2, TTLL11, NDUFA8, MORN5, LHX6, RBM18, MRRF, ZBTB6, STRBP, LHX2, AC006450.1, OLFML2A, RPL35, ENSG00000289285, SCAI, PPP6C, RABEPK, RN7SL30P, MAPKAP1,
PBX3, ENSG00000229582, ENSG00000253079, AL356309.1, LMX1B, LMX1B-DT, AL161731.1, ZBTB34, RALGPS1, ANGPTL2, SLC2A8, LRSAM1, RPL12, TTC16, PTRH1, SH2D3C, CDK9, MIR3960, MIR2861, FPGS, ST6GALNAC6, ST6GALNAC6-1, ST6GALNAC4, DPM2, EEIG1,
SLC25A25, NAIF1, BBLN, CIZ1, DNM1, SLC27A4, CERCAM, ODF2, SPTAN1, LOC101929270, DYNC2I2, SET, PKN3, ZDHHC12, ENSG00000223478, SPOUT1, LRRC8A, KYAT1, NUP188, DOLK, SH3GLB2, DOLPP1, AL592211.2, CRAT, PTPA,
AL161785.2, IER5L, ENSG00000204055, AL353803.2, NTMT1, PRRX2, PTGES, UBE2V1P4, TOR1A, C9orf78, USP20, MIR6855, ENSG00000224988, ENSG00000288956, AL136141.1, GPR107, ENSG00000289226, ENSG00000289933, FUBP3, EXOSC2, LOC128092248, ENSG00000236658, FIBCD1, NUP214, ENSG00000289000,
POMT1, UCK1, RAPGEF1, MED27, NTNG2, SETX, TTF1, BARHL1, TSC1, GFI1B, GTF3C5, LOC105376306, SURF1, SURF2, CACFD1, SLC2A6, ADAMTSL2, VAV2, BRD3, WDR5, ENSG00000273249, RNU6ATAC, PPP1R26, MRPS2, PIERCE1,
CAMSAP1, ENSG00000238058, UBAC1, NACC2, GPSM1, DKFZP434A062, DNLZ, SNAPC4, PMPCA, ENTR1, INPP5E, AGPAT2, TMEM141, ENSG00000272896, RABL6, CCDC183-AS1, AJM1, ENSG00000288873, TRAF2, MIR4479, ENSG00000148362, ABCA2, LINC02908, NPDC1, SAPCD2,
UAP1L1, MAN1B1, MAN1B1-DT, DPP7, LRRC26, MIR3621, TPRN, TMEM203, NDOR1, RNF229, RNF224, TUBB4B, CIMIP2A, TOR4A, NRARP, EXD3, NOXA1, NSMF, MRPL41, DPH7, ZMYND19, ARRDC1, ENSG00000283411, EHMT1, ARRDC1-AS1,
MT-TF, MT-RNR1, MT-ND1, MT-TL1, MT-TI, MT-TQ, MT-TM, MT-TT, MT-TP, ENSG00000169093, P2RY8, AKAP17A, ENSG00000169084, ZBED1, CD99P1, MIR6089, LINC03112, CD99, GYG2, ARSD, ARSL, PRKX, ZNF839P4, LINC03070, PNPLA4,
ANOS1, FAM9B, SHROOM2, WWC3, CLCN4, HCCS, HCCS-DT, ARHGAP6, MSL3, ENSG00000282840, FRMPD4, PRPS2, TMSB4X, RAB9A, GPM6B, GLRA2, MOSPD2, FANCB, PIR, ZRSR2, AP1S2, ENSG00000289237, GRPR, CTPS2, SYAP1,
TXLNG, RBBP7, REPS2, NHS, SCML1, RAI2, SCML2, CDKL5, ADGRG2, PDHA1, MAP3K15, SH3KBP1, BCLAF3, EIF1AX, RPS6KA3, CNKSR2, LOC124905258, PHEX, SAT1, SAT1-DT, LOC127933115, CXorf58, APOO, KLHL15, ENSG00000214111,
GK, TAB3, TMEM47, PRRG1, ENSG00000250349, DYNLT3, SRPX, RPGR, TSPAN7, AL592164.2, CXorf38, MED14, ENSG00000234636, CASK, MAOA, KDM6A, KRABD4, ZNF674-AS1, ZNF674, CHST7, SLC9A7, CDK16, AL591503.1, ARAF, ENSG00000289890,
ELK1, ZNF81, ZNF182, SPACA5, PORCN, PORCN-DT, TBC1D25, WDR13, WAS, SUV39H1, HDAC6, PIM2, OTUD5, ENSG00000288908, RNU6-722P, GPKOW, ENSG00000289245, ENSG00000280116, MAGIX, PLP2, CCDC22, ENSG00000230216, PPP1R3F, ENSG00000286181, ENSG00000290184,
USP27X-DT, USP27X, CLCN5, SHROOM4, NUDT10, NUDT11, GSPT2, FAM156A, TSPYL2, HSD17B10, FAM120C, GNL3L, MAGED2, UBQLN2, SPIN3, FAAH2, SPIN4, AMER1, AL356317.2, EFNB1, EDA, IGBP1, RNA5SP507, KIF4A, PDZD11,
DLG3, FOXO4, TAF1, OGT, RTL5, PIN4, ERCC6L, RPS4X, CITED1, PHKA1, JPX, ENSG00000274430, ENSG00000276784, RLIM, NEXMIF, ATRX, TAF9B, ZNF711, SATL1, DIAPH2, TSPAN6, CSTF2, BTK, RPL36A, RPL36A-HNRNPH2,
TMSB15A, ARMCX5, ARMCX5-GPRASP2, BEX4, TCEAL8, TCEAL9, TCEAL3, ZCCHC18, SLC25A53, FAM199X, NRK, RNF128, MORC4, RBM41, MID2, PSMD10, ATG4A, COL4A5, COL4A6, NXT2, TMEM164, AMMECR1, WDR44, LONRF3, PGRMC1,
SLC25A43, SLC25A5, SLC25A5-AS1, STEEP1, UBE2A, SEPTIN6, ENSG00000279601, UPF3B, ENSG00000282933, ENSG00000101883, NKAPP1, THOC2, STAG2, ENSG00000232412, OCRL, LOC105373334, ZDHHC9, UTP14A, ENSG00000235189, BCORL1, ELF4, AIFM1, AL139234.1, ZNF280C, ENOX2,
ENSG00000232787, HS6ST2, GPC4, ENSG00000232068, PHF6, PABIR3, PABIR2, ZNF449, ZNF75D, SMIM10L2A, INTS6L, INTS6L-AS1, MMGT1, SLC9A6, FHL1, HTATSF1, ZIC3, FGF13, SOX3, LINC00632, FMR1, FMR1-AS1, ENSG00000274086, IDS, MAMLD1,
MTMR1, VMA21, AF274853.1, NSDHL, CETN2, ZNF185, LOC124905237, ABCD1, BCAP31, ENSG00000232725, IDH3G, SSR4, PDZD4, L1CAM, NAA10, HCFC1, TMEM187, IRAK1, MIR718, MECP2, FLNA, DNASE1L1, TAFAZZIN, ATP6AP1, ATP6AP1-DT,
GDI1, FAM50A, PLXNA3, LAGE3, UBL4A, SLC10A3, FAM3A, G6PD, IKBKG, GAB3, VAMP7
